ZNF280B (zinc finger protein 280B)
Homo sapiens, ChEA3 tissue library, circulatory

Content: genes co-expressed with the factor in samples of this tissue

Co-expressed genes (300):
LIN52, MIX23, SLC7A9, ZNF688, MIXL1, RP11-154D6.2, LLNLF-187D8.1, SCYL3, RP11-15G8.1, PLD5, ADD2, SIX3, RP11-492D6.3, CRB1, CIROZ, RP13-93L13.2, LYPD4, RP1-296G17.3, NEK8, DLX6, GGT6, KB-1980E6.2, AC073055.2, CCNB3P1, CICP27,
SENP7, LCMT2, GJD2, PPIL6, LRRC4C, OR51E2, RP5-928E24.4, RIC8B, PNPLA1, TTC22, RIPPLY3, AC013474.4, MYO3B, AMER3, SLC25A48, SLITRK2, CRIPT, ABC7-42418200C9.1, TBX6, ADAM29, AC004386.4, AC091493.1, Z97634.3, MS4A10, PCDHA5,
GRM3, RP11-480I12.9, OPRK1, NMD3, CTSW, METTL2A, APOOL, SLC17A8, MARCHF6, RP11-113I24.1, KCNG4, OR9Q1, BTN3A2, SYT12, GBP1P1, SLC3A1, POU2F3, HTATSF1P1, SLC60A2P1, DPP6, UBTFL11, CRIPTO3, STK31, NOG, THRB,
PDZD7, HMGN2P17, EIF3EP2, EEF1A1P31, GEMIN6, UNGP1, KAT7, IFNL3P1, CNOT7, FFAR2, PLAG1, G6PC2, DCD, TBR1, AARS1P1, ABC12-47043100G14.2, ABHD17AP7, AC003958.6, AC004062.2, AC004866.1, AC005040.3, AC005042.1, AC005176.1, AC005176.3, AC005178.1,
AC005626.3, AC005741.2, AC005777.3, AC005794.1, AC006070.12, AC006133.7, AC006328.1, AC006328.9, AC006335.10, AC006390.4, AC006499.9, AC007115.3, AC007322.1, AC007322.3, AC007322.5, AC007742.3, AC007967.2, AC007967.4, AC008622.1, AC008641.1, AC008984.7, AC009161.1, LINC03052, AC009237.6, AC009477.7,
AC009480.4, AC009491.1, AC009892.2, AC009947.5, AC009969.1, AC010086.5, AC010141.1, AC010141.6, AC010141.8, AC010154.2, AC010518.2, AC010518.3, AC011233.2, AC011380.1, AC012005.2, AC012075.1, AC012363.1, AC013410.2, AC013442.1, AC015818.6, AC016734.1, AC018696.4, AC018880.1, AC018902.1, AC019185.3,
AC022210.1, AC023274.4, AC023274.6, AC024082.3, AC026449.1, AC027124.2, AC027124.3, AC053503.2, AC055866.1, AC062016.3, AC063956.1, AC063956.2, AC068287.1, AC069499.1, AC073130.2, AC073464.6, AC078974.2, AC087499.8, AC087651.1, AC090955.5, AC091069.1, AC091304.1, AC092170.1, AC092601.1, AC092628.3,
AC097463.2, AC097499.2, AC098784.1, AC103563.3, AC103563.6, AC104581.1, AC105009.1, AC106901.1, AC112719.1, AC114755.2, AC126407.1, AC127391.3, AC133104.2, AC136616.3, AC137675.1, AC138623.1, AC171558.2, ADAM20P3, AF196972.10, AF228730.5, AF238380.8, AGPAT5P1, AL031601.4, AL049872.1, AL135842.1,
AL138751.1, AL158839.1, AL162426.1, AL356135.1, AL591704.7, AL645922.1, AP000244.11, AP000350.8, AP000567.27, AP000648.3, AP000705.6, AP000859.4, AP001506.1, AP001888.1, AP006294.2, AP1B1P2, APOOP3, ARAFP1, ARAFP2, ARAFP3, ARL2BPP7, ARL2BPP8, ARL5AP1, ATP5MC1P8, ATP6V0E1P4,
B3GNT2P1, BCRP9, BNIP3P31, BOD1P2, BOLA3P1, BPY2DP, BRD9P1, BRK1P2, BRWD1P1, BRWD1P2, BTBD7P2, BTG4P1, BUB1P1, C1QL1P1, CDRT15P5, C2orf69P4, CALML5, CDY12P, CDY13P, CDY14P, CDY15P, CDY17P, CDY19P, CDY1B, CDY23P,
CDY2B, CDY5P, CDY8P, CDY9P, CEND1P1, CFTRP3, CH17-132F21.4, CH17-184J24.2, CH17-184J24.3, CH17-184J24.4, CH17-184J24.5, CH17-212P11.6, CH17-212P11.8, CH17-220P3.1, CH17-220P3.2, CH17-220P3.3, CH17-223I5.1, CH17-223I5.10, CH17-223I5.7, CH17-333M13.2, CH17-60O17.6, CHEK2P3, CHEK2P4, CLUHP2, COX6CP8,
CR753845.1, CR759815.1, CR847794.1, CRIP1P1, CRYGEP, CRYGGP, CST11, CST9LP2, CSTP1, CT45A8, CT45A9, CT476828.1, CT476828.10, CT476828.11, CT476828.12, CT476828.13, CT476828.14, CT476828.15, CT476828.16, CT476828.17, CT476828.18, CT476828.19, CT476828.2, CT476828.22, CT476828.23
